Organism: Rattus norvegicus
Source: Gene Ontology annotations
Aspect: biological process
Evidence codes: IDA direct assay; IEA electronic annotation; IMP mutant phenotype; ISO sequence orthology; ISS sequence or structural similarity

Genes annotated directly (45):
- Mir223 (microRNA 223): involved in, IDA PMID:29608885
- Npm1 (nucleophosmin 1): involved in, IMP PMID:21444791
- Acot1 (acyl-CoA thioesterase 1): involved in, IMP PMID:23226270
- Mir210 (microRNA 210): involved in, IMP PMID:28661226
- Ilk (integrin-linked kinase): involved in, IMP PMID:16170337
- Sirt1 (sirtuin 1): involved in, IMP PMID:20089851
- Mfn2 (mitofusin 2): involved in, IMP PMID:28483668
- Mdk (midkine): involved in, ISS; IEA; ISO
- Mir21 (microRNA 21): involved in, IDA (occurs in cardiac ventricle; part of cellular response to hydrogen peroxide) PMID:19336275; IMP PMID:19336275
- Mir106b (microRNA 106b): involved in, IMP (part of cellular response to hypoxia) PMID:22613985
- Nfe2l2 (NFE2 like bZIP transcription factor 2): involved in, IMP PMID:23453443
- Ambra1 (autophagy and beclin 1 regulator 1): involved in, IMP PMID:25117440
- Mir494 (microRNA 494): involved in, IDA PMID:30783439
- Mir1 (microRNA 1): involved in, IDA PMID:21406115; IDA (occurs in fetal cardiomyocyte) PMID:28260051
- Mir20a (microRNA 20a): involved in, IDA (part of cellular response to hypoxia; occurs in neonate stage) PMID:22182733
- Slc25a4 (solute carrier family 25 member 4): involved in, IDA PMID:22564366
- Gch1 (GTP cyclohydrolase 1): involved in, IMP PMID:30690003
- Mir145 (microRNA 145): involved in, IDA (part of cellular response to oxidative stress) PMID:23028672; IDA (part of cellular response to calcium ion) PMID:23702479; ISO
- H19 (H19 imprinted maternally expressed transcript): involved in, IMP PMID:27796346; IMP PMID:31975412
- Mir222 (microRNA 222): involved in, IMP PMID:25863248
- Nupr1 (nuclear protein 1, transcriptional regulator): involved in, IMP PMID:20181828; ISS; IEA
- Mir133a1 (microRNA 133a-1): involved in, IDA PMID:21406115; IDA PMID:25066695
- Cflar (CASP8 and FADD-like apoptosis regulator): involved in, IMP PMID:14596792
- Mir19b2 (microRNA 19b-2): acts upstream of, IDA (occurs in neonate stage; part of response to endoplasmic reticulum stress) PMID:24117217
- Bcl2 (BCL2, apoptosis regulator): involved in, IMP PMID:26692938
- Mir214 (microRNA 214): involved in, IMP (occurs in ventricular cardiac muscle cell; occurs in neonate stage) PMID:27288437
- Rapgef3 (Rap guanine nucleotide exchange factor 3): involved in, IMP PMID:18276108
- Qki (QKI, KH domain containing RNA binding): involved in, IMP PMID:22178871
- Hsf1 (heat shock transcription factor 1): involved in, IMP PMID:22426029
- Trip10 (thyroid hormone receptor interactor 10): involved in, IMP PMID:23915320
- Atg7 (autophagy related 7): involved in, IMP PMID:30144448
- Sirt4 (sirtuin 4): involved in, IMP PMID:24029877
- Notch1 (notch receptor 1): involved in, IMP PMID:32828943
- Hspb6 (heat shock protein family B (small) member 6): involved in, IDA PMID:15105294
- Mir499a (microRNA 499a): involved in, IMP PMID:26859150
- Mrtfa (myocardin related transcription factor A): involved in, IMP PMID:26854861
- Jak2 (Janus kinase 2): involved in, IMP PMID:23796350
- Adrb2 (adrenoceptor beta 2): involved in, ISS; ISO
- Pcmt1 (protein-L-isoaspartate (D-aspartate) O-methyltransferase 1): involved in, IMP PMID:23647599
- Mir19b1 (microRNA 19b-1): acts upstream of, IDA (occurs in neonate stage; part of response to endoplasmic reticulum stress) PMID:24117217
- Sirt5 (sirtuin 5): involved in, IMP PMID:24192575
- Mir199a2 (microRNA 199a-2): involved in, IMP (occurs in ventricular cardiac muscle cell; occurs in neonate stage) PMID:27288437
- Hspa8 (heat shock protein family A (Hsp70) member 8): involved in, IMP PMID:21958194
- Mir30e (microRNA 30e): involved in, IDA PMID:25950484; IMP PMID:27633839
- Ghrh (growth hormone releasing hormone): involved in, IMP PMID:19293247; IMP PMID:20133784

Genes annotated directly: acts upstream of or within, ISO (4):
- Sfrp2 (secreted frizzled-related protein 2)
- Myocd (myocardin)
- Rgl2 (ral guanine nucleotide dissociation stimulator like 2)
- Hey2 (hes-related family bHLH transcription factor with YRPW motif 2)

Genes annotated directly: involved in, ISO (6):
Nol3, Pdpk1, Nrg1, Gpr35, Atp5if1, Nkx2-5

Genes annotated directly: involved in, IEA; ISO (4):
Gata4 Pax8 Hand2 Ppp1r10

GO term: negative regulation of cardiac muscle cell apoptotic process
Any process that decreases the rate or extent of cardiac cell apoptotic process, a form of programmed cell death induced by external or internal signals that trigger the activity of proteolytic caspases whose actions dismantle a cardiac muscle cell and result in its death.
Identifier: GO:0010667
Synonyms: down regulation of cardiac muscle cell apoptosis; down-regulation of cardiac muscle cell apoptosis; downregulation of cardiac muscle cell apoptosis
Parent terms: is a negative regulation of striated muscle cell apoptotic process; is a regulation of cardiac muscle cell apoptotic process
Regulates: negatively regulates cardiac muscle cell apoptotic process
